histone H3R2 arginine deiminase activity
Macaca mulatta, Gene Ontology annotations

Catalysis of the reaction: H2O + histone H3 L-arginyl (position 2)= histone H3 L-citrullyl (position 2) + NH4+, resulting in histone H3 citrullination at position 2.

Identifier: GO:0140795
Synonyms: H3-R2 citrullination; histone H3-R2 arginine deiminase activity; histone-arginine deiminase activity (H3-R2 specific)
Parent terms: is a histone H3 arginine deiminase activity
Aspect: molecular function
Evidence codes: IEA electronic annotation

Genes annotated directly (1):
- PADI4 (peptidyl arginine deiminase 4): enables, IEA
